# osteogenesis imperfecta type 21

Organism: Mus musculus
Source: Alliance of Genome Resources disease annotations
Evidence codes: IEA electronic annotation

An osteogenesis imperfecta characterized by multiple fractures that often occur after minor trauma, disproportionate short stature, and scoliosis that has material basis in homozygous or compound heterozygous mutation in KDELR2 on chromosome 7p22.1.

Associated genes (1):
- Kdelr2 (KDEL (Lys-Asp-Glu-Leu) endoplasmic reticulum protein retention receptor 2): implicated via orthology, IEA based on KDELR2 (Hsa)

Identifier: DOID:0112201
Synonyms: OI21; osteogenesis imperfecta type XXI
Parent terms: is a autosomal recessive disease; is a osteogenesis imperfecta
